Organism: Homo sapiens
Source: Harmonizome dataset GeneRIF Biological Term Annotations
Set type: biological term
Association: gene-biological term associations from literature-supported statements describing functions of genes
Measurement: association by literature curation

Genes (11):
- IFNG (interferon gamma)
- TFPI (tissue factor pathway inhibitor)
- IL2 (interleukin 2)
- HGF (hepatocyte growth factor)
- VWF (von Willebrand factor)
- ADAMTS13 (ADAM metallopeptidase with thrombospondin type 1 motif 13)
- F2 (coagulation factor II, thrombin)
- CPB2 (carboxypeptidase B2)
- FGL2 (fibrinogen like 2)
- F3 (coagulation factor III, tissue factor)
- PROC (protein C, inactivator of coagulation factors Va and VIIIa)

Gene list: hypercoagulability
